# CUL4A (cullin 4A)

Organism: Homo sapiens
Source: TransmiR v3, ChIP-seq

Level 1: binding at a predicted promoter (96):
- hsa-let-7e
- hsa-mir-12136
- hsa-mir-1250
- hsa-mir-125a
- hsa-mir-128-2
- hsa-mir-1302-7
- hsa-mir-130b
- hsa-mir-139
- hsa-mir-142
- hsa-mir-1470
- hsa-mir-153-1
- hsa-mir-182
- hsa-mir-1908
- hsa-mir-199b
- hsa-mir-218-1
- hsa-mir-301b
- hsa-mir-3127
- hsa-mir-3154
- hsa-mir-3174
- hsa-mir-3200
- hsa-mir-3201
- hsa-mir-3202-1
- hsa-mir-330
- hsa-mir-338
- hsa-mir-3664
- hsa-mir-3679
- hsa-mir-378d-2
- hsa-mir-378i
- hsa-mir-4260
- hsa-mir-4279
- hsa-mir-4285
- hsa-mir-4287
- hsa-mir-4312
- hsa-mir-4314
- hsa-mir-4315-2
- hsa-mir-4323
- hsa-mir-4444-2
- hsa-mir-4477a
- hsa-mir-4496
- hsa-mir-4517
- hsa-mir-4519
- hsa-mir-4530
- hsa-mir-4531
- hsa-mir-455
- hsa-mir-4642
- hsa-mir-4648
- hsa-mir-4672
- hsa-mir-4675
- hsa-mir-4710
- hsa-mir-4764
- hsa-mir-4780
- hsa-mir-4794
- hsa-mir-5009
- hsa-mir-5088
- hsa-mir-5094
- hsa-mir-5187
- hsa-mir-5189
- hsa-mir-5192
- hsa-mir-548ar
- hsa-mir-548av
- hsa-mir-548f-2
- hsa-mir-548j
- hsa-mir-548s
- hsa-mir-5571
- hsa-mir-5584
- hsa-mir-5585
- hsa-mir-567
- hsa-mir-5696
- hsa-mir-5705
- hsa-mir-578
- hsa-mir-607
- hsa-mir-6075
- hsa-mir-612
- hsa-mir-641
- hsa-mir-642b
- hsa-mir-657
- hsa-mir-661
- hsa-mir-6724-2
- hsa-mir-6758
- hsa-mir-6759
- hsa-mir-6760
- hsa-mir-6763
- hsa-mir-6799
- hsa-mir-6810
- hsa-mir-6815
- hsa-mir-6822
- hsa-mir-6853
- hsa-mir-6891
- hsa-mir-711
- hsa-mir-7159
- hsa-mir-7973-2
- hsa-mir-8074
- hsa-mir-8078
- hsa-mir-8079
- hsa-mir-8089
- hsa-mir-99b

Level 2: binding at a promoter supported by high-throughput data (11):
- hsa-mir-422a
- hsa-mir-3943
- hsa-mir-4461
- hsa-mir-4459
- hsa-mir-3117
- hsa-mir-6797
- hsa-mir-581
- hsa-mir-3944
- hsa-mir-4485
- hsa-mir-4655
- hsa-mir-135a-1
